Organism: Rattus norvegicus
Source: Rat Genome Database, Mammalian Phenotype annotations

Genes whose perturbation gives this phenotype (5):
- Bmal1 (basic helix-loop-helix ARNT like 1): PMID:32306766
- Fmr1 (fragile X messenger ribonucleoprotein 1): PMID:35328827
- Ghsr (growth hormone secretagogue receptor): PMID:29453460; PMID:12045256; PMID:21258824; 1 more
- Gpr162 (G protein-coupled receptor 162): PMID:26827797
- Pmch (pro-melanin-concentrating hormone): PMID:19934402

Phenotype: decreased food intake
reduction in the total number of calories or food amount taken in over time when compared to the normal state
Identifier: MP:0011940
Synonyms: hypophagia; reduced food intake
Parent terms: is a abnormal food intake
